Organism: Homo sapiens
Source: Harmonizome dataset GO Biological Process Annotations 2015
Set type: biological process

Genes (76):
ACR ADCYAP1 ADCYAP1R1 ADORA2A ADORA2B ADORA3 ADRA2A ADRB1 ADRB2 ADRB3 AVPR2 CALCA CALCR CAP1 CAP2 CCR2 CHRM1 CHRM2 CHRM3 CHRM4 CHRM5 CRHR1 DRD1 DRD2 DRD3
DRD4 DRD5 EDNRA EDNRB FSHR GABBR1 GABBR2 GALR1 GALR2 GALR3 GHRHR GIPR GLP1R GNAI2 GNAI3 GNAL GNG7 GPER1 GPR161 GPR21 GPR52 GPR87 GRM2 GRM3 HRH1
HRH2 HRH3 HRH4 HTR4 LHCGR LTB4R2 NF1 NPFFR2 NPR3 NTRK1 NTRK2 OPRM1 P2RY11 P2RY13 PALM PRKCA RAF1 TAAR1 TAAR2 TAAR5 TAAR6 TAAR8 TIMP2 TSHR VIP
VIPR2

Set: regulation of adenylate cyclase activity
Any process that modulates the frequency, rate or extent of adenylate cyclase activity. (Gene Ontology, GO_0045761)
Link: http://amigo.geneontology.org/amigo/term/GO:0045761
